increased levels of reactive oxygen species
Caenorhabditis elegans, WormBase phenotype annotations

Animals exhibit increased endogenous levels of reactive oxygen species (chemically reactive molecules containing oxygen) compared to that observed in control animals.

Identifier: WBPhenotype:0002238
Parent terms: is a reactive oxygen species homeostasis variant
Child terms with annotated genes: hydrogen peroxide levels increased (6)

Genes whose perturbation gives this phenotype (18):
- atp-3 (Oligomycin sensitivity conferral protein): (RNAi) WBPaper00041842
- C29E6.8 (ncRNA): (allele) WBPaper00041652
- clk-1 (NADPH-dependent 3-demethoxyubiquinone 3-hydroxylase, mitochondrial): (allele) WBPaper00046786
- ctl-1 (Catalase-2): (allele) WBPaper00041478
- ctl-2 (Peroxisomal catalase 1): (allele) WBPaper00041478
- ctl-3 (Catalase): (allele) WBPaper00041478
- hif-1 (Hypoxia-inducible factor 1;PAS domain-containing protein): (RNAi) WBPaper00040454
- memo-1 (Protein MEMO1;Protein memo-1 homolog): (allele) WBPaper00050656; (RNAi) WBPaper00050656
- mev-1 (Succinate dehydrogenase cytochrome b560 subunit, mitochondrial): (allele) WBPaper00040582; (RNAi) WBPaper00041842
- mir-124 (ncRNA): (allele) WBPaper00041652
- mpst-1 (Putative thiosulfate sulfurtransferase mpst-1): (RNAi) WBPaper00044324
- phb-1 (Mitochondrial prohibitin complex protein 1): (RNAi) WBPaper00035277
- phb-2 (Mitochondrial prohibitin complex protein 2): (RNAi) WBPaper00035277
- rict-1 (RICTOR_N domain-containing protein;Rapamycin-insensitive companion of mTOR domain-containing protein): (allele) WBPaper00058809
- sgk-1 (Serine/threonine-protein kinase sgk-1): (allele) WBPaper00058809
- trpa-1 (Ion transport domain-containing protein;Transient receptor potential cation channel subfamily A member 1 homolog): (allele) WBPaper00041652
- Y54G11A.22: (allele) WBPaper00041478
- Y54G11A.24: (allele) WBPaper00041478

Further genes annotated to more specific terms (1):
- mdh-1 (Malate dehydrogenase, cytoplasmic)
